Organism: Xenopus laevis
Source: Alliance of Genome Resources disease annotations
Evidence codes: IEA electronic annotation

Associated genes (2):
- nsf.S (N-ethylmaleimide sensitive factor S homeolog): implicated via orthology, IEA based on NSF (Hsa)
- nsf.L (N-ethylmaleimide sensitive factor L homeolog): implicated via orthology, IEA based on NSF (Hsa)

Disease: developmental and epileptic encephalopathy 96
A developmental and epileptic encephalopathy characterized by onset of seizures in the first days or weeks of life that has material basis in heterozygous mutation in the NSF gene on chromosome 17q21.
Identifier: DOID:0070377
Synonyms: DEE96
Parent terms: is a autosomal dominant disease; is a developmental and epileptic encephalopathy
